Disease: Infertility
Species: Homo sapiens
Database: Comparative Toxicogenomics Database
Identifier: MESH:D007246

Marker or mechanism genes (63):
- HXK-1: PMID 25204677
- Y57G11A.2: PMID 25204677
- F53E10.1: PMID 25204677
- PRDX-2: PMID 25204677
- T20F7.3: PMID 25204677
- W04G3.5: PMID 25204677
- F56C9.10: PMID 25204677
- CHC-1: PMID 31369748
- SMD-1: PMID 25204677
- FKH-3: PMID 25204677
- C35E7.9: PMID 25204677
- PALS-27: PMID 25204677
- F44D12.6: PMID 25204677
- F08F1.4: PMID 25204677
- NCX-10: PMID 25204677
- VMAT: PMID 16189511
- GPX7 (glutathione peroxidase 7): PMID 25204677
- F54D10.7: PMID 25204677
- F47B10.4: PMID 25204677
- F13H8.2: PMID 25204677
- PIGW-1: PMID 25204677
- FBXA-206: PMID 25204677
- HDA-6: PMID 25204677
- NSSP-78: PMID 25204677
- PRDX-3: PMID 25204677
- TTC19 (tetratricopeptide repeat domain 19): PMID 21278747
- LEC-10: PMID 25204677
- SRE-25: PMID 25204677
- GLY-1: PMID 25204677
- F02C9.2: PMID 25204677
- GST-18: PMID 25204677
- HEN-1: PMID 25204677
- F38H4.3: PMID 25204677
- UBE2V2 (ubiquitin conjugating enzyme E2 V2): PMID 25204677
- MKS-6: PMID 25204677
- Y62H9A.3: PMID 25204677
- KL (klotho): PMID 9363890
- TBC-18: PMID 25204677
- LEPR (leptin receptor): PMID 15093691
- T07E3.4: PMID 25204677
- SUL-3: PMID 25204677
- EHMT2 (euchromatic histone lysine methyltransferase 2): PMID 25975992
- AVR-15: PMID 25204677
- C17G10.7: PMID 25204677
- CLEC-137: PMID 25204677
- Y17G7B.19: PMID 25204677
- ODR4 (odr-4 GPCR localization factor homolog): PMID 25204677
- PTGER2 (prostaglandin E receptor 2): PMID 10359563
- F49C5.7: PMID 25204677
- F32D8.8: PMID 25204677
- CNC-8: PMID 25204677
- CYN-8: PMID 25204677
- C02B4.3: PMID 25204677
- SPP-20: PMID 25204677
- CIDS-2: PMID 25204677
- ADR-1: PMID 25204677
- CTL-1: PMID 25204677
- NHR-185: PMID 25204677
- SRH-250: PMID 25204677
- R06C7.6: PMID 25204677
- CTL-2: PMID 25204677
- FBXA-78: PMID 25204677
- NHR-166: PMID 25204677
